Organism: Mus musculus
Source: miEAA, GO Annotations indirect mature

microRNAs (54):
- mmu-miR-1195
- mmu-miR-669k-3p
- mmu-miR-759
- mmu-miR-290a-5p
- mmu-miR-5121
- mmu-miR-1932
- mmu-miR-5134-5p
- mmu-miR-140-5p
- mmu-miR-1896
- mmu-miR-709
- mmu-miR-669d-5p
- mmu-miR-136-5p
- mmu-miR-3082-5p
- mmu-miR-1199-5p
- mmu-miR-124-3p
- mmu-miR-129-5p
- mmu-miR-706
- mmu-miR-466i-3p
- mmu-miR-339-5p
- mmu-miR-292a-5p
- mmu-miR-1a-3p
- mmu-miR-466p-3p
- mmu-miR-1264-3p
- mmu-miR-3079-5p
- mmu-miR-3069-5p
- mmu-miR-139-5p
- mmu-miR-329-3p
- mmu-miR-298-5p
- mmu-miR-466c-3p
- mmu-miR-511-5p
- mmu-miR-125b-5p
- mmu-miR-669b-5p
- mmu-miR-362-3p
- mmu-miR-5098
- mmu-miR-466b-3p
- mmu-miR-703
- mmu-miR-744-5p
- mmu-miR-340-5p
- mmu-miR-216b-5p
- mmu-miR-5135
- mmu-miR-3089-5p
- mmu-miR-1958
- mmu-miR-532-5p
- mmu-miR-698-3p
- mmu-miR-450a-5p
- mmu-miR-694
- mmu-miR-10b-5p
- mmu-miR-362-5p
- mmu-miR-10a-5p
- mmu-miR-876-3p
- mmu-miR-665-3p
- mmu-miR-1929-5p
- mmu-miR-669h-3p
- mmu-miR-804

microRNA set: regulation of mitotic spindle assembly (GO:1901673)
